Organism: Homo sapiens
Source: miEAA, GO Annotations indirect mature

microRNAs (1):
hsa-miR-197-3p

microRNA set: L-pipecolate oxidase activity (GO:0050031)
